Organism: Homo sapiens
Source: Rat Genome Database Pathway Ontology annotations
Evidence codes: EXP inferred from experiment

Genes annotated directly: EXP from SMPDB (30):
- ABAT (4-aminobutyrate aminotransferase)
- ACAA2 (acetyl-CoA acyltransferase 2)
- ACAD8 (acyl-CoA dehydrogenase family member 8)
- ACADM (acyl-CoA dehydrogenase medium chain)
- ACADS (acyl-CoA dehydrogenase short chain)
- ACADSB (acyl-CoA dehydrogenase short/branched chain)
- ACAT1 (acetyl-CoA acetyltransferase 1)
- ALDH2 (aldehyde dehydrogenase 2 family member)
- ALDH6A1 (aldehyde dehydrogenase 6 family member A1)
- AOX1 (aldehyde oxidase 1)
- AUH (AU RNA binding methylglutaconyl-CoA hydratase)
- BCAT1 (branched chain amino acid transaminase 1)
- BCKDHA (branched chain keto acid dehydrogenase E1 subunit alpha)
- BCKDHB (branched chain keto acid dehydrogenase E1 subunit beta)
- DBT (dihydrolipoamide branched chain transacylase E2)
- DLD (dihydrolipoamide dehydrogenase)
- ECHS1 (enoyl-CoA hydratase, short chain 1)
- HIBADH (3-hydroxyisobutyrate dehydrogenase)
- HIBCH (3-hydroxyisobutyryl-CoA hydrolase)
- HMGCL
- HMGCS2 (3-hydroxy-3-methylglutaryl-CoA synthase 2)
- HSD17B10 (hydroxysteroid 17-beta dehydrogenase 10)
- IVD (isovaleryl-CoA dehydrogenase)
- MCCC1 (methylcrotonyl-CoA carboxylase subunit 1)
- MCCC2 (methylcrotonyl-CoA carboxylase subunit 2)
- MCEE (methylmalonyl-CoA epimerase)
- MMUT (methylmalonyl-CoA mutase)
- OXCT1 (3-oxoacid CoA-transferase 1)
- PCCA (propionyl-CoA carboxylase subunit alpha)
- PCCB (propionyl-CoA carboxylase subunit beta)

Pathway: 3-hydroxy-3-methylglutaryl-CoA lyase deficiency pathway
A rare autosomal condition resulting from alterations in several metabolic pathways and due to defects in the HMGCL gene.
Identifier: PW:0002323
Parent terms: is a inborn error of amino acid metabolism pathway
